Organism: Homo sapiens
Source: ChEA3 tissue library, breast
Content: genes co-expressed with the factor in samples of this tissue

Co-expressed genes (300):
PNPLA1, POLR3GP2, NKX2-4, RP11-567B20.1, SPEM2, SPEM1, OR10AA1P, OR2AQ1P, RP11-46P12.1, FAM90A22, IFNWP4, RP11-23B5.2, LL22NC03-84E4.11, AC018735.1, STRADBP1, RP11-537H15.4, RP11-56P9.6, HIGD1AP17, IGHEP1, RP11-61K20.1, RP11-46D6.5, RP11-446H18.1, AC005154.7, KRT18P38, RP11-344A7.1,
AK6P1, CTD-2037K23.1, RP11-301G19.2, RP11-191H23.1, XRCC6P5, FRMPD2B, PSORS1C1, RP11-46D6.4, LRRC74A, USP17L8, AC017081.2, RPL7P22, POU4F3, RP11-811I15.1, CLEC4GP1, GSTA11P, PSORS1C2, MTCP1, DUX4L32, RP11-72M10.4, TUBB1P1, RP11-384D10.1, BST1, RP11-211A18.1, SPZ1,
HMGB3P2, UGT3A1, FAM90A4P, CTBP2P4, RP11-586E1.1, OR5BJ1P, EIF4E1B, SAPCD2P3, RP11-272G22.3, RP11-393N4.1, RP11-81B10.2, TRIL, OR13K1P, SLC35F4, AADACL3, OR7E111P, RP3-422G23.4, MST1L, AP000721.4, MADCAM1, RPS12P21, CTC-360J11.7, TUBB8P11, USP17L11, CTD-2126E3.5,
PFN1P12, RP11-485B17.10, GLB1L, USP17L15, RPL7P12, ERG, POLR3K, SUN3, HCAR2, SLC1A7, HSPA12A, GJB6, TP53TG5, TMEM72, PRPF38AP1, LCE1A, STX1A, OR7E155P, RP11-622O11.5, BRCC3P1, CPQ, NEXMIF, KB-1027C11.4, CH17-13I23.2, FRMPD2,
OR4C48P, OXCT2, TMEM238L, CTD-2530H12.5, USP17L17, FRMPD3, RP1-95L4.3, IZUMO2, RP11-687F6.4, AC019109.1, USP17L9P, RP11-597D13.7, SLC60A2, TLL2, RP11-432M8.12, RPL21P104, NF1P8, RP11-59E19.3, RP11-432M8.5, SCIMP, RYR3, TAF3, LDB1, IGKV1OR1-1, RP11-321E2.2,
NDST2, PRELID3A, THSD7B, MST1P2, SYT15, RUNX3, AC073465.1, RP11-67P15.1, CPNE6, RP11-1281K21.3, KYNUP2, RP3-336K20__B.2, CLUH, USP17L6P, HMGB1P39, FAM90A24, RP1-40G4P.1, OTUD4P1, MAGOH2P, ARHGAP42P4, AC009487.6, MPPE1P1, USP17L16P, WFDC3, USP17L14P,
RP11-250H24.6, CHST5, MROH8, DUX4L46, RP11-359B20.1, SLC13A3, SLC51B, RLN3, ABC7-42404400C24.1, PSMB3P2, CRAT, PASK, SLC17A4, NF1P6, POMGNT1, TUBB8P6, NKAIN3, ZNF473, RP11-505K9.4, PFN1P4, AGMO, LRRC37A5P, LHX9, USP17L10, RP3-389A20.2,
GOLGA8VP, FAM90A2P, RP11-166N6.3, RP11-134E15.1, CEACAM20, RFTN2, ARMH3, VNN3P, RP11-362I1.2, PFN1P3, SYT6, RPL3P11, COQ6, ZNF843, TUBB3P1, ARHGAP42P5, C5orf47, AC012078.2, ZNF543, RP1-273G13.1, OR10AK1P, FTLP6, OR7E108P, USP17L7, FAM90A10,
BUD23, TNFRSF9, MLECP1, RP11-432M8.9, ARPIN, CFAP68, AFAP1, TMUB2, RP11-62H7.2, RP11-29O6.2, KARS1P2, MAK, ZNF737, RP11-640M9.4, ZBTB8B, FAM90A12, PNOC, CTD-2006C1.13, FAM90A9, AC004893.10, RASGRP4, LINC03041, HSD17B1, AC002310.10, RP1-34L19.1,
RP11-501C14.9, NICN1, RP4-756H11.5, MST1, ZNF583, FAM90A26, GS1-124K5.12, L1TD1, CH17-60O17.11, IGHVII-44-2D, USP17L2, MSS51, RPL6P25, TUBB8P10, ANXA13, MTND2P12, TUBB8P3, SMCO4, HSF5, RP11-472B18.1, LINC01347, TTC41P, RXRB, EBPL, TUBB8P5,
IGKV1OR2-118, MED15, PPIL3, EFHC1, TUBB4B, CRIPTO, NUTF2P5, PIGBOS1, MAP1LC3C, CHRNA3, TUBB8P4, PRR23C, CALHM1, LILRA5, BHLHA15, ABCB5, CFL1P1, TCP11X3P, ZFP37, KLHL30, DENND2A, USP9YP4, RP11-220D10.1, FAM161A, TUBB8P8,
DUX4L47, RP11-760D2.10, GCK, RP11-297L17.6, ACER2, REST, USP45, ZNF226, NPAS3, AC105342.1, PRR20A, PRR20B, PRR20D, PRR20E, ZNF620, AS3MT, AC026954.6, RP11-1217F2.21, RP4-777G9.1, TUBB4AP1, IFT25, MAGI2, PIWIL2, RP11-1H8.4, SLC44A3-AS1

Transcription factor: ZNF660 (zinc finger protein 660)
